Relations of Homo sapiens SHOC2 in MSigDB transcription factor motif sets, through Pathway Commons

SHOC2 has its expression controlled by FOXO4.